Organism: Homo sapiens
Source: Harmonizome dataset GeneSigDB Published Gene Signatures
Set type: PubMedID
Association: gene-PubMedID associations by PubMedID of publication reporting gene signature
Measurement: association by data aggregation

Genes (23):
WSB2 TNFRSF8 CALR IGHV4-31 CLEC2B FGL2 NENF SEPTIN10 RBMS3 LY6G6D KLK2 DPP4 DMD LPL BCL7A COBLL1 AKAP12 TPM2 CERS6 CRY1 LDOC1 APOBEC3G KCNG1

Set: 11733577-Figure2
Study: PMID:11733577
Link: http://genesigdb.org/genesigdb/signaturedetail.jsp?signatureId=11733577-Figure2
